PSMA1
Homo sapiens, Enrichr library BioPlex 2017

Set type: proteins that physically interact with the named protein or belong to its complex
Resource: http://bioplex.hms.harvard.edu/

Genes (22):
POMP, PSMB7, PSMA3, PSMB1, PSMB3, PSME1, PSMA2, PSMB9, PSMG2, PSMF1, PSMA6, PSMB5, PSME2, PSMG1, PSMA7, PSMB2, PSME4, PSMG4, PSMB4, PSMA5, PSMA4, PSMG3
